Transcription factor: ETS1 (ETS proto-oncogene 1, transcription factor)
Species: Homo sapiens
Database: ChEA3 tissue library, fibroblast
Content: genes co-expressed with the factor in samples of this tissue

Co-expressed genes (299):
ABL2, YAP1, PPP1R18, NOTCH2, CREB3L2, TNIP1, PICALM, MICAL2, SAMD4A, PPP3R1, FMNL3, FRMD6, SLC39A14, PPFIBP1, MAPKAPK2, NFKB1, TRIO, ANO6, KIRREL1, PATL1, SERTAD2, HIVEP2, FOSL2, MSN, ITPRIP,
TNFAIP3, EMP1, MCL1, WDR82, RUNX1, IQGAP1, PURB, WIPF1, SMURF1, UBE3C, SLC7A1, GNB1, SIPA1L3, TRAM2, UBP1, PFKFB3, TRAF3, MTCL2, MYBL1, GSK3B, ELF4, ZC3H12A, RASA3, LRRC59, PAK2,
BCL9L, MED13L, UBE2Z, HNRNPUL2, OXSR1, TEAD1, ANKLE2, ATP2A2, IPO7, MED1, PIP5K1A, RBMS1, TRIP12, PALM2AKAP2, CSRNP1, DOCK10, MYH9, DENND5A, SMAD7, ZFP91, GCSAM, PRRX1, MYOF, KIFC3, AHNAK,
ATP13A3, TPM4, DLST, USP12, TRAPPC10, ACTR2, NPLOC4, MMP14, AFF4, ANKRD52, SYDE1, ZC3H12C, ERF, PCNX1, SPECC1L, RASSF8, MAP4K4, CEMIP2, IFFO2, PTPN21, AKT3, SLAIN2, CDK12, ASXL1, EGFR,
NUP153, TFDP1, TAB2, COL6A3, NAV2, SEC14L1, SOCS3, RGMB, RNF145, ARHGAP21, CAB39, KDM2A, ZSWIM4, PLEKHA2, LASP1, CHST3, AEBP1, RNF169, CAVIN1, ZDHHC5, XPO6, TAF1, SRCAP, FAM167A, ENTPD7,
TRAF1, SETD7, ATXN1L, TAF5L, CCN1, ACTN4, MPRIP, JUN, RP11-193I22.2, NUFIP2, GPR107, AMOTL2, APBB2, KLF7, RAB11FIP5, FAM120A, LATS2, TBX3, TBC1D1, PEA15, SKI, ZHX3, ELK3, MYO9B, ARHGDIA,
PHC2, PTPN12, SERPINE1, AC008522.1, PEAK1, RAB35, PTPN14, NRP1, TAP2, CMIP, ARHGAP35, EXT1, SEPTIN8, BIRC2, KIAA1549L, RACGAP1, PDS5A, SH3BP5L, CRIM1, TASOR2, ZNF217, NIBAN2, GNA12, PPARD, OTUD4,
TNS1, TNF, CDC42BPB, AIDA, LRCH1, PTPN9, STAG1, SMTN, MBD2, BCAR3, DNMBP, AHCTF1, SLAMF8, PRKACA, KIF13A, BCL2L2, ANLN, TLN1, SACK1G, SYNJ2, MARCKSL1P1, HDGF, JOSD1, MET, YWHAG,
TENT4A, EPG5, CSPG4, PTPRJ, LIMK1, LAMC1, KLF13, AC021106.1, IRF1, ARHGAP23, DOCK9, SLC16A3, FERMT2, ADAMTS2, LAMB3, NCOR2, CEP55, CENPB, ITPR3, RIPK1, TIMP2, ERAP1, BNC1, ARHGAP29, MICAL3,
KDM6B, ZDHHC20, CSGALNACT2, BICD2, GPR17, PACS1, VIM, FARP2, SUN2, MEF2D, TIPARP, PPP1R15A, CYTH3, DPY19L1, RPTOR, SH3PXD2B, SLFNL1, MYO7B, XYLT1, PPP2CB, ASAP2, BAHCC1, BGN, MYADM, SPRED1,
INCENP, WASF2, OCRL, RCOR1, ZZEF1, NOD2, LRRFIP2, DNM2, EIF4G1, PXN, KMT2D, SMCR8, FGF2, DAPK3, FN1, RHOB, RP13-672B3.5, RAPH1, ELK1, ENPEP, NR2C2, PIEZO1, CFLAR, SMG1, ABHD2,
MAPK1, NSD2, CTSZ, FSTL1, NID1, SAMD4B, MAP4, MAP2K1, MCMBP, SPHK1, GBE1, SUPT6H, SPEN, USP36, STRN, CDKN1B, WNK1, HNRNPUL1, NUP98, MAP7D1, TRRAP, NCKAP1, NUTF2P5, ZMIZ1
